GO term: regulation of low-density lipoprotein particle receptor catabolic process
Species: Gallus gallus
Database: Gene Ontology annotations
Description: Any process that modulates the frequency, rate or extent of the chemical reactions and pathways resulting in the breakdown of low-density lipoprotein particle receptors.
Identifier: GO:0032803
Synonyms: regulation of LDLr catabolic process; regulation of LDLr catabolism; regulation of low-density lipoprotein receptor breakdown; regulation of low-density lipoprotein receptor catabolic process; regulation of low-density lipoprotein receptor catabolism; regulation of low-density lipoprotein receptor degradation
Parent terms: is a regulation of protein catabolic process; is a regulation of receptor catabolic process
Regulates: regulates low-density lipoprotein particle receptor catabolic process
Child terms with annotated genes: negative regulation of low-density lipoprotein particle receptor catabolic process (1); positive regulation of low-density lipoprotein particle receptor catabolic process (1)
Aspect: biological process
Evidence codes: IEA electronic annotation

Genes annotated directly (1):
- MYLIP (myosin regulatory light chain interacting protein): involved in, IEA

Further genes annotated to more specific terms (2):
FURIN PCSK9
